Disease: Noonan syndrome 11
Species: Danio rerio
Database: Alliance of Genome Resources disease annotations
Description: A Noonan syndrome characterized by clinical characteristics of Noonan syndrome, varying impairment of intellectual development, and cardiac hypertrophy that has material basis in heterozygous mutation in the MRAS gene on chromosome 3q22.3.
Identifier: DOID:0112169
Synonyms: MRAS-RELATED CONDITION; NS11
Parent terms: is a autosomal dominant disease; is a Noonan syndrome
Evidence codes: IEA electronic annotation

Associated genes (2):
- mrasa (muscle RAS oncogene homolog a): implicated via orthology, IEA based on MRAS (Hsa)
- mrasb (muscle RAS oncogene homolog b): implicated via orthology, IEA based on MRAS (Hsa)
